# somite 05 sclerotome

Organism: Mus musculus
Source: Alliance of Genome Resources curated wild-type expression
Aspect: anatomical structure

Genes expressed here (1):
- Bmp5 (bone morphogenetic protein 5): (TS14, RNA in situ) PMID:10079236

Identifier: EMAPA:16416
Parent terms: part of somite 05; part of trunk sclerotome
